Transcription factor: MAPK1 (mitogen-activated protein kinase 1)
Species: Homo sapiens
Database: TransmiR v3, ChIP-seq

Level 1: binding at a predicted promoter (2):
- hsa-mir-6724-3
- hsa-mir-12136

Level 2: binding at a promoter supported by high-throughput data (1):
- hsa-mir-4485
